Female hypogonadism syndrome
Homo sapiens, DisGeNET, all sources

UMLS: C0271578
Class: Disease or Syndrome

Score 0.1 to 0.3 (25):
- AIRE (autoimmune regulator)
- ATM (ATM serine/threonine kinase)
- DUSP6 (dual specificity phosphatase 6)
- FGF8 (fibroblast growth factor 8)
- FGFR1 (fibroblast growth factor receptor 1)
- FSHB (follicle stimulating hormone subunit beta)
- GNRH1 (gonadotropin releasing hormone 1)
- GNRHR (gonadotropin releasing hormone receptor)
- ANOS1 (anosmin 1)
- KISS1 (KiSS-1 metastasis suppressor)
- MEN1 (menin 1)
- PRLR (prolactin receptor)
- TAC3 (tachykinin precursor 3)
- TACR3 (tachykinin receptor 3)
- FGF17 (fibroblast growth factor 17)
- AIP (AHR interacting HSP90 co-chaperone)
- HS6ST1 (heparan sulfate 6-O-sulfotransferase 1)
- NSMF (NMDA receptor synaptonuclear signaling and neuronal migration factor)
- CHD7 (chromodomain helicase DNA binding protein 7)
- WDR11 (WD repeat domain 11)
- PROK2 (prokineticin 2)
- CDH23 (cadherin related 23)
- SPRY4 (sprouty RTK signaling antagonist 4)
- KISS1R (KISS1 receptor)
- PROKR2 (prokineticin receptor 2)
